Organism: Homo sapiens
Source: Probes & Drugs

Targets (9):
- ALDH1A1 (aldehyde dehydrogenase 1 family member A1): biochemical pActivity 6.2
- DNAB: biochemical pActivity 5.49
- HTT (huntingtin): biochemical pActivity 4.45
- KMT2A (lysine methyltransferase 2A): biochemical pActivity 4.4
- LMNA (lamin A/C): biochemical pActivity 4.55
- MAPT (microtubule associated protein tau): biochemical pActivity 5.1
- MEN1 (menin 1): biochemical pActivity 4.4
- RAD51 (RAD51 recombinase): biochemical pActivity 5.57
- RORC (RAR related orphan receptor C): biochemical pActivity 4.65

Compound: PD242712
